Organism: Mus musculus
Source: miEAA, GO Annotations indirect mature

microRNAs (72):
- mmu-let-7b-5p
- mmu-miR-10a-5p
- mmu-miR-10b-5p
- mmu-miR-1192
- mmu-miR-1195
- mmu-miR-1199-5p
- mmu-miR-124-3p
- mmu-miR-129-1-3p
- mmu-miR-129-2-3p
- mmu-miR-1306-5p
- mmu-miR-136-5p
- mmu-miR-139-5p
- mmu-miR-144-3p
- mmu-miR-149-5p
- mmu-miR-15a-5p
- mmu-miR-17-5p
- mmu-miR-181a-5p
- mmu-miR-1896
- mmu-miR-190a-5p
- mmu-miR-1955-5p
- mmu-miR-1971
- mmu-miR-1981-5p
- mmu-miR-223-3p
- mmu-miR-24-3p
- mmu-miR-26a-5p
- mmu-miR-26b-5p
- mmu-miR-290a-5p
- mmu-miR-292a-5p
- mmu-miR-297a-5p
- mmu-miR-298-5p
- mmu-miR-3064-5p
- mmu-miR-3078-5p
- mmu-miR-3085-3p
- mmu-miR-3087-3p
- mmu-miR-3089-5p
- mmu-miR-3090-3p
- mmu-miR-3110-5p
- mmu-miR-324-3p
- mmu-miR-329-3p
- mmu-miR-335-3p
- mmu-miR-339-5p
- mmu-miR-340-5p
- mmu-miR-344f-5p
- mmu-miR-3470b
- mmu-miR-3474
- mmu-miR-34b-5p
- mmu-miR-34c-5p
- mmu-miR-350-3p
- mmu-miR-362-3p
- mmu-miR-362-5p
- mmu-miR-383-5p
- mmu-miR-425-5p
- mmu-miR-466i-3p
- mmu-miR-495-3p
- mmu-miR-509-5p
- mmu-miR-5107-5p
- mmu-miR-5125
- mmu-miR-5135
- mmu-miR-541-5p
- mmu-miR-582-5p
- mmu-miR-665-3p
- mmu-miR-677-5p
- mmu-miR-694
- mmu-miR-706
- mmu-miR-709
- mmu-miR-741-3p
- mmu-miR-742-3p
- mmu-miR-758-3p
- mmu-miR-759
- mmu-miR-7b-5p
- mmu-miR-804
- mmu-miR-9-5p

microRNA set: Golgi to plasma membrane protein transport (GO:0043001)
